Organism: Mus musculus
Source: Enrichr library miRTarBase 2017
Set type: experimentally supported targets of a microRNA
Resource: http://mirtarbase.mbc.nctu.edu.tw/

Genes (12):
- Bcat1 (branched chain aminotransferase 1, cytosolic)
- Eaf1 (ELL associated factor 1)
- Gpr82 (G protein-coupled receptor 82)
- Hipk3 (homeodomain interacting protein kinase 3)
- Hmgb2 (high mobility group box 2)
- Nhlrc2 (NHL repeat containing 2)
- Pdpk1 (3-phosphoinositide dependent protein kinase 1)
- Prrg3 (proline rich Gla (G-carboxyglutamic acid) 3 (transmembrane))
- Tmem179 (transmembrane protein 179)
- Ttk (Ttk protein kinase)
- Zbed6 (zinc finger, BED type containing 6)
- Zbtb9 (zinc finger and BTB domain containing 9)

Gene set: mmu-miR-1936
